GO term: D-serine biosynthetic process
Species: Caenorhabditis elegans
Database: Gene Ontology annotations
Description: The chemical reactions and pathways resulting in the formation of D-serine, the D-enantiomer of serine, i.e. (2R)-2-amino-3-hydroxypropanoic acid. D-serine is often formed by racemization of L-serine.
Identifier: GO:0070179
Synonyms: D-serine anabolism; D-serine biosynthesis; D-serine formation; D-serine synthesis
Parent terms: is a amino acid biosynthetic process; is a non-proteinogenic amino acid biosynthetic process
Aspect: biological process
Evidence codes: IBA biological aspect of ancestor

Genes annotated directly (1):
- serr-1 (Serine racemase): involved in, IBA
